GO term: negative regulation of cell proliferation involved in heart morphogenesis
Species: Rattus norvegicus
Database: Gene Ontology annotations
Description: Any process that stops, prevents, or reduces the frequency, rate or extent of cell proliferation involved in heart morphogenesis.
Identifier: GO:2000137
Parent terms: is a negative regulation of cell population proliferation; is a regulation of cell proliferation involved in heart morphogenesis
Regulates: negatively regulates cell proliferation involved in heart morphogenesis
Aspect: biological process
Evidence codes: IEA electronic annotation; ISO sequence orthology

Genes annotated directly (3):
- Bmpr2 (bone morphogenetic protein receptor type 2): involved in, ISO
- Notch1 (notch receptor 1): involved in, IEA; ISO
- Tbx3 (T-box transcription factor 3): involved in, IEA; ISO
